GO term: succinate metabolic process
Species: Rattus norvegicus
Database: Gene Ontology annotations
Description: The chemical reactions and pathways involving succinate, also known as butanedioate or ethane dicarboxylate, the dianion of succinic acid. Succinate is an important intermediate in metabolism and a component of the TCA cycle.
Identifier: GO:0006105
Synonyms: succinate metabolism
Parent terms: is a dicarboxylic acid metabolic process
Child terms with annotated genes: GABA shunt (5)
Aspect: biological process
Evidence codes: IDA direct assay; IEA electronic annotation; IMP mutant phenotype; ISO sequence orthology; ISS sequence or structural similarity

Genes annotated directly (6):
- Aldh5a1 (aldehyde dehydrogenase 5 family, member A1): acts upstream of or within, ISO | involved in, IDA PMID:12527414; IDA PMID:12871571; IDA PMID:7262085; IDA PMID:7814412; 1 more
- Sdha (succinate dehydrogenase complex flavoprotein subunit A): involved in, IMP PMID:16520240; ISS; ISO
- Sdhb (succinate dehydrogenase complex iron sulfur subunit B): involved in, IMP PMID:16520240
- Sucla2 (succinate-CoA ligase ADP-forming subunit beta): involved in, IDA PMID:17403370
- Suclg1 (succinate-CoA ligase GDP/ADP-forming subunit alpha): involved in, IDA PMID:17403370
- Suclg2 (succinate-CoA ligase GDP-forming subunit beta): involved in, IDA PMID:17403370

Further genes annotated to more specific terms (4):
- Gad1 (glutamate decarboxylase 1)
- Gad2 (glutamate decarboxylase 2)
- Abat (4-aminobutyrate aminotransferase)
- Aldh1a1 (aldehyde dehydrogenase 1 family, member A1)
